Organism: Mus musculus
Source: miEAA, miRTarBase mature

microRNAs (6):
- mmu-miR-3473d
- mmu-miR-509-5p
- mmu-miR-717
- mmu-miR-674-5p
- mmu-miR-544-5p
- mmu-miR-3097-3p

microRNA set: Lcmt2
